Curated Gene Ontology annotations of one organism
Evidence codes: ISS sequence or structural similarity

absorption of visible light (biological process, GO:0016038)
- SWS2 (G-protein coupled receptors family 1 profile domain-containing protein): involved in, ISS

Organism: Chelidorhynx hypoxanthus
